Organism: Homo sapiens
Source: ChEA3, ARCHS4 co-expression library
Content: the 300 genes whose expression follows the factor's most closely across public RNA-seq samples

Co-expressed genes (300):
ZBTB8B, TCF23, PCDHB1, ZNF492, CA5A, NPFFR1, MOGAT3, ZNF793, ZNF891, ZBTB8A, TSLIG3C, FAM76A, U2AF2, FAM221A, ZNF713, AP4S1, HCAR1, GANAB, UPF1, ATXN7L3, TRIM73, KIR3DX1, MORN3, RBM22P2, OR7D2,
HDGF, SZRD1, PKD1L2, TRAF7, PGBD4, MOGS, ZNF506, ISY1-RAB43, ZNF850, PDZD7, NACC1, ZNF716, EIF4G1, INPPL1, TLCD2, PRPF19, TRIM72, TMEM266, OLA1P3, CATSPERG, NELFB, LRRC59, NOP9, SDF4, NUCB1,
MINK1, ZNF774, RAB1B, TCEANC2, ZNF382, SUZ12P1, PRRC2A, BAG6, RAB35, SEC61A1, ZNF665, APH1A, MCF2L2, CCDC122, SMG5, NFE2L1, P4HB, FOXL2NB, CNR2, ZNF674, ARF3, ZNF320, PDE11A, BCAS4, BLTP2,
TAOK2, PRKCSH, ZNF556, AKT1, WDR1, MPV17L, GTF2IRD2, FLII, PBX2, SPATA17, MGAT4B, ZNF286B, IZUMO2, ZNF99, ZNF70, RNFT2, GNB2, MRPS17P1, NUGGC, ZNF785, INTS1, ZNF383, HNRNPL, ZDHHC15, SND1,
ZDHHC5, USP5, YKT6, CHMP4B, PTPA, ZBTB25, TMEM105, KDM5C, PPP5D1P, LHFPL5, TRIM28, GCN1, LASP1, PRR19, ZNF667, HNRNPUL1, AMD1P4, EEF2, PCDHA4, P2RX5-TAX1BP3, EIF4H, FAM227A, GNB1, ZNF969P, CENPB,
AFMID, ZNF273, SHOX, ALG14, ZNF333, ZNF568, PPP1R9B, ATP1A4, SPATA6L, NMTRS-TGA3-1, IGHD1-1, IGHD1-14, IGHD1-20, IGHD1-26, IGHD1-7, IGHD1OR15-1A, IGHD1OR15-1B, IGHD2-21, IGHD4-11, IGHD4-17, IGHD4-23, IGHD4-4, IGHD4OR15-4A, IGHD4OR15-4B, IGHD5-12,
IGHD5-18, IGHD5-24, IGHD5-5, IGHD5OR15-5A, IGHD5OR15-5B, IGHD6-13, IGHD6-19, IGHD6-25, IGHD6-6, IGHD7-27, IGHVIII-22-2, TRBD1, TRDD1, TRDD2, TRDD3, HDLBP, TFAP4, TRIM60P10Y, ZNF554, HYKK, ZNF829, ELOCP4, HTN1, ACBD7, CFAP221,
TSPY21P, IGHD3OR15-3A, IGHD3OR15-3B, GALR1, RILPL1, TPD52L2, ADGRD2, ELOCP13, ZNF626, KRTAP5-14P, FAM120A, ZNF557, PES1, ZNF562, MYH9, CLUH, ERF, SH3BP5L, YWHAEP2, TKT, ZFP14, RAD23B, VARS1, UBTF, CYP27C1,
ACIN1, PPP6R1, MTND3P3, ZNF431, ZNF490, SNRNP70, ZNF26, TSPY16P, NMNAT1, HIRA, GEMIN6, PCBD2, PLEKHD1, GFOD2, SLFN12L, IGHD2OR15-2A, IGHD2OR15-2B, GRINA, GTF2IP7, TMEM213, DMAC2L, PTGR2, TRAPPC2, POLN, ZNF835,
PKM, STPG1, HNRNPUL2-BSCL2, KCTD19, MEIOC, CAPNS1, TMEM68, MFN2, TMEM259, MTFMT, PCNX3, PSPN, RPS6KA5, PCDHA9, GLYR1, CFAP92, XPNPEP3, THAP5, PDCD6IPP2, KIF6, PCDHGA8, ELOCP9, LAMP1, TRMT9B, BSG,
AGO3, CDY8P, SLC25A45, STMND1, ACTG1P9, CARM1, ZNF843, SART1, DAAM1, ANAPC2, NXNL2, CABP4, IDO2, SEPTIN9, ANKRD52, EIF3B, RAB5C, SOX11, OPRD1, SUPT6H, EYS, C5AR2, MGAT4C, MARVELD3, LRRC57,
NYAP2, CA5B, ARFGAP1, PNPLA6, DNAJC5, ATP1A1, PCDHGA6, MLEC, ARHGDIA, ZNF814, ASPA, CERS2, LRRC74B, KCNV1, HNRNPA1P54, FBXO48, LRRC36, LCTL, ZSWIM1, ZNF8, CRPPA, IFT22, DVL1, FAM168B, FER1L5

Transcription factor: ZNF570 (zinc finger protein 570)
